# meiotic nuclear membrane microtubule tethering complex (GO:0034993)

Organism: Homo sapiens
Source: miEAA, GO Annotations indirect mature

microRNAs (74):
- hsa-miR-6777-3p
- hsa-miR-6792-3p
- hsa-miR-6872-3p
- hsa-miR-4671-3p
- hsa-miR-328-3p
- hsa-miR-26b-5p
- hsa-miR-16-5p
- hsa-miR-542-3p
- hsa-miR-192-3p
- hsa-miR-124-3p
- hsa-miR-7106-3p
- hsa-miR-3944-5p
- hsa-miR-378j
- hsa-miR-376a-5p
- hsa-miR-1-3p
- hsa-miR-543
- hsa-miR-4778-3p
- hsa-miR-4295
- hsa-miR-21-5p
- hsa-miR-1226-3p
- hsa-miR-27a-3p
- hsa-miR-4480
- hsa-miR-18a-3p
- hsa-miR-335-5p
- hsa-miR-4320
- hsa-miR-107
- hsa-miR-454-3p
- hsa-miR-30c-5p
- hsa-miR-132-3p
- hsa-miR-3660
- hsa-miR-4310
- hsa-miR-301a-3p
- hsa-miR-130a-3p
- hsa-miR-7157-5p
- hsa-miR-34a-5p
- hsa-miR-148b-3p
- hsa-miR-1912-3p
- hsa-miR-6839-5p
- hsa-miR-6749-3p
- hsa-miR-4292
- hsa-miR-4308
- hsa-miR-4691-5p
- hsa-miR-4768-3p
- hsa-miR-7113-3p
- hsa-miR-130b-3p
- hsa-miR-484
- hsa-miR-6791-5p
- hsa-miR-222-3p
- hsa-miR-485-5p
- hsa-miR-3666
- hsa-miR-9-5p
- hsa-miR-548b-3p
- hsa-miR-6756-3p
- hsa-miR-155-5p
- hsa-miR-4504
- hsa-miR-500b-3p
- hsa-miR-6808-3p
- hsa-miR-195-5p
- hsa-miR-665
- hsa-miR-4776-3p
- hsa-miR-15a-5p
- hsa-miR-301b-3p
- hsa-miR-1295b-5p
- hsa-let-7b-5p
- hsa-miR-15b-5p
- hsa-miR-4433a-3p
- hsa-miR-4756-3p
- hsa-miR-193b-3p
- hsa-miR-4286
- hsa-miR-3667-3p
- hsa-miR-6840-3p
- hsa-miR-758-3p
- hsa-miR-103a-3p
- hsa-miR-5581-3p
